microRNA set: retrograde neuronal dense core vesicle transport (GO:1990049)
Species: Mus musculus
Database: miEAA, GO Annotations indirect mature

microRNAs (47):
- mmu-miR-5127
- mmu-miR-324-3p
- mmu-miR-1971
- mmu-miR-223-3p
- mmu-miR-1192
- mmu-miR-294-3p
- mmu-miR-302b-3p
- mmu-miR-653-5p
- mmu-miR-495-3p
- mmu-miR-466m-3p
- mmu-miR-301b-3p
- mmu-miR-758-3p
- mmu-miR-129-5p
- mmu-miR-181a-5p
- mmu-miR-149-5p
- mmu-miR-325-3p
- mmu-miR-5125
- mmu-miR-1896
- mmu-miR-30e-5p
- mmu-miR-466i-5p
- mmu-miR-129-2-3p
- mmu-miR-3110-5p
- mmu-miR-466l-5p
- mmu-miR-292a-5p
- mmu-miR-706
- mmu-miR-18b-5p
- mmu-miR-7b-5p
- mmu-let-7b-5p
- mmu-miR-17-5p
- mmu-miR-302d-3p
- mmu-miR-302a-3p
- mmu-miR-295-3p
- mmu-miR-290a-5p
- mmu-miR-9-5p
- mmu-miR-105
- mmu-miR-5101
- mmu-miR-150-5p
- mmu-miR-3082-5p
- mmu-miR-297a-5p
- mmu-miR-425-5p
- mmu-miR-466o-3p
- mmu-miR-129-1-3p
- mmu-miR-466d-5p
- mmu-miR-1981-5p
- mmu-miR-466k
- mmu-miR-18a-5p
- mmu-miR-291a-3p
